Papio papio: curated Gene Ontology annotations
Source: UniProt-GOA
Evidence codes: ISS sequence or structural similarity

cell surface (cellular component, GO:0009986)
- MBL2 (Mannose-binding protein C): located in, ISS

extracellular region (cellular component, GO:0005576)
- MBL2: located in, ISS
- CAMP (Cathelicidin antimicrobial peptide): located in, ISS

symbiont cell surface (cellular component, GO:0106139)
- MBL2: is active in, ISS

vesicle (cellular component, GO:0031982)
- CAMP: located in, ISS

neutrophil activation (biological process, GO:0042119)
- CAMP: involved in, ISS
